Organism: Saccharomyces cerevisiae S288C
Source: Gene Ontology annotations
Aspect: molecular function
Further genes annotated only to more specific terms: 778
Evidence codes: IEA electronic annotation

Genes annotated directly (2):
- SLM1 (phosphatidylinositol 4,5-bisphosphate-binding protein): enables, IEA
- SLM2 (phosphatidylinositol 4,5-bisphosphate-binding protein): enables, IEA

GO term: anion binding
Binding to an anion, a charged atom or group of atoms with a net negative charge.
Identifier: GO:0043168
Parent terms: is a ion binding
Child terms with annotated genes: inositol hexakisphosphate binding (5); phosphatidylserine binding (10); ATP binding (489); GTP binding (92); FMN binding (18); phosphatidylinositol-5-phosphate binding (10); AMP binding (6); GDP binding (2); pyridoxal phosphate binding (39); cAMP binding (1); thiamine pyrophosphate binding (8); phosphopantetheine binding (1); carboxylic acid binding (7); phosphatidylinositol binding (32); phosphate ion binding (1); glutathione binding (2); ADP binding (3); flavin adenine dinucleotide binding (35); fructose-6-phosphate binding (2); phosphatidylinositol-4-phosphate binding (20); phosphatidic acid binding (14); NADP+ binding (1); NADPH binding (1); NAD+ binding (6); ADP-D-ribose binding (1); acyl-CoA binding (2); phosphatidylglycerol binding (4); phosphatidylinositol bisphosphate binding (33)
